Set: PBX1-22567123-OVCAR3-HUMAN
Species: Homo sapiens
Database: Harmonizome dataset ChEA Transcription Factor Binding Site Profiles
Study: PMID:22567123
Set type: transcription factor binding site profile
Association: gene-transcription factor binding site profile associations from low-throughput or high-throughput transcription factor functional studies
Measurement: association by data aggregation

Genes (2097):
PKD1L1, FKBP9P1, ANKRD7, STX8, MEA1, SYP, PRPS2, JUP, HEATR9, TNFRSF19, GIMAP8, PSMA6, SOD3, KCNA6, TSHZ3, UTP11, PDE4D, CAV3, ALKBH3, TRAPPC2, VGLL1, CTDP1, ZP4, MSH5, SLC9C1,
PPP2R2D, ARMCX4, SHMT2, TICAM2, SIRPA, CPNE1, CDV3, ZNF530, ZNF593, CCZ1B, SLC41A2, CAPN3, TRIM45, SPTY2D1, BCAS1, MRPS7, SULT1A4, HGS, CT45A6, ADH1B, CARD14, SCT, OR10G2, PPAN, STEEP1,
PREX1, TPRX1, FAM106A, OR5AU1, TMX4, IFI44L, FLJ41170, TRPC5, MGLL, ABHD10, SSX2, FOS, ENPEP, SMC4, SCP2D1, KRTAP23-1, MATN1, OR4K5, FAM90A1, SLFN5, DUSP23, F13A1, PAK1, SURF6, ZFP28,
ELSPBP1, FAR1, GATD3, CHRM5, PALS2, CNOT9, HEYL, USO1, HLA-G, MEIS1, FLJ44674, TNRC6A, BCS1L, SLAMF6, G3BP1, CMA1, OR2M2, GIMAP7, TKT, ANKHD1, NIPSNAP3A, PTAFR, KCNJ8, MTF2, ATF7,
FAM110B, GTSF1L, H4C15, TPP1, NFASC, MAOB, ARSG, ARHGAP39, PTGR2, GRK3, PCDHB6, CDH26, ATPAF1, COL4A5, RTRAF, ZNF418, LAMC2, ASIC2, LILRA1, OR1S1, KIF2B, PIP4K2A, ACTA1, PNMA6A, NUFIP2,
SP3, PRMT2, HSD11B1, SERP1, BAG6, B3GALNT1, SDR9C7, LOC389607, PDIA5, SMIM3, PAQR3, SORBS2, RASGRF2, PLA2G2D, RHOD, MTRR, CAMKMT, DOK5, PPDPFL, TMEM60, OR2T33, CLCN1, MYO5A, TLR3, MSRA,
SP1, USP16, PC, ACKR1, PCF11, ANOS1, AMT, MAPK8IP2, UBQLN3, HEMK2, SLC23A2, SLC6A13, CDRT4, SLC24A4, ZBED8L, SPATC1L, MYLK, ABHD14B, TSC1, OAZ3, RPUSD3, ZNF550, CIAPIN1, NIPAL3, GRB2,
DEFB104A, OLFML3, ZNF763, PGAP4, IL1A, SH3GL1, REEP1, KIF12, SFTPC, DNAI7, ANKHD1-EIF4EBP3, TXNDC16, ABRAXAS2, MLANA, ST3GAL5, ITIH6, NUP210, RAD18, CST9, BIN2, ZNF106, HYAL1, RYR1, OR5C1, DDX3X,
PRRG3, FBXW10, AGPAT1, LAYN, ATP11B, PRR5, IL18, PGBD5, KRTAP8-1, SFTPA2, OR10A4, H4C16, IL4R, SLC35B1, ZNF236, CXCL14, PLGLB1, GPSM3, HNRNPAB, CELF3, CA6, TEX14, TNFSF4, DAB1, ZNF540,
SPIRE1, CKAP4, COQ9, RBMS3, HNMT, BBX, PKP2, HBEGF, SHANK2-AS3, OR9I1, MST1R, BHLHE41, SULT1C3, OR13C2, UNC79, EMILIN2, LCE2A, IL1RAPL1, DNASE2B, SPTSSB, LRSAM1, SCO2, METTL18, CDHR5, PBXIP1,
ECE2, CCL15, INTS4, LAMA3, SLC7A3, EMSY, STK38L, ARL17A, GALK2, TCIM, CDK19, OR8U1, TMCC2, WDR87, SEPHS2, SH2D4B, GARRE1, OR2A14, MTMR7, ITSN2, PRKD1, OR1L1, PPM1A, CARD8, LIN37,
CBY2, SIL1, KLRC1, ZNF410, OR5B3, PHTF2, HABP4, NDUFA9, PAX4, IFT56, CLDN18, CNOT3, KLHDC3, ZDHHC9, NINJ2, FER1L6, TOE1, AIDA, WDFY4, H3C11, KRT32, ARSF, DCTD, GAB3, SRPRB,
BNIPL, SHC4, TARS2, GGT7, FIRRM, SSX9P, ZNF595, HACD4, BPGM, SENP2, FPR2, TARS1, CNTD1, MYOT, GRAP, PLD3, BTN2A3P, BCL7C, OR6B1, LEMD1, HADHA, BCL2L1, NSUN5P2, MYO1D, GEMIN4,
MPP1, SLC2A8, IRX5, HOXA2, HMX1, SLC39A1, GPR108, AGTR1, ZNF70, METTL4, FBXO16, CD180, ZBTB7B, BMF, TOP2A, GPR55, ASTN2, ARFGEF3, SORBS1, SYT14P1, SWSAP1, DYNLRB2, EMB, ARL4A, SEH1L,
NIPSNAP1, ECM1, SPATA17, FAT2, ZNF718, FBXO8, MYOZ2, OR2T6, TEX101, IL19, WBP11, H2BC1, XKR4, CCDC3, IKZF2, OR14K1, CSNK2B, SASH3, LRFN5, OR51A2, VASH1, KRTAP10-11, SFTPA1, CXCR1, MTMR3,
OSBPL2, DEFB127, DYNLL2, PCDHGA11, GIP, PRDM13, NHLH1, RGS20, MRPL49, PXMP4, CDH12, DEFB115, RUMY1, CCL4, CDX1, LAPTM4B, CD300LB, ASB12, TYW1, CASK, UTP20, GRIN3A, SSNA1, C7orf33, PARP9,
SKAP1, LINC00272, ACY3, FLACC1, SDF2L1, MACO1, BUB1, ZSWIM4, ZNG1A, RABGAP1L, PIGT, TSSK4, NR1I2, CCDC43, ERV3-1, FLJ40712, GHR, CCL14, KCNAB1, LMBR1L, PPBP, FLVCR1-DT, TNR, MYG1, ISYNA1,
HELB, BPNT2, WWC2, CALHM2, KRTAP19-7, PECR, ROPN1B, CMAS, HLA-DPB1, NBR1, MRPL55, ATG14, LRRC8B, THOC3, CHAF1A, OXA1L, WNT5B, TGIF1, CHAF1B, AAA1, KCNE5, CFC1, MITF, SPATS2L, EVI5L,
OR11H1, ADPGK, ZNF691, PCDHGB6, L2HGDH, ADAM19, GIMAP6, ACP5, BMP8A, STOM, PGA5, RSPRY1, CDC25C, PRKCH, EFCAB3, FCRL2, PARP2, ZNF609, ATM, BSPRY, LRRC37A5P, AMBN, USH2A, MNDA, CREB3L4,
LAIR1, SUPT4H1, FLJ45508, GH2, CNDP1, PRAMEF2, SNX16, KRTAP9-2, OR2A5, UGT1A3, ABHD14A, ASB11, ZNF674, LBR, ZNF317, SLC25A24, ZNF226, SLC25A35, TEX2, ST14, REG1B, ELMO1, NOVA1, GLT1D1, KLF13,
PCDHB11, OR2G3, HSD17B10, ADAMTS14, FAM135B, SMCP, SNX18, METTL9, TRIM16, KRT36, PHF6, FSIP1, CACNA1A, S100A8, WIPF1, APOBR, RMDN2, FLJ44635, C2CD4B, WNT5A, NT5C1B, NDUFA3, FAM131C, HOXB3, OR2T3,
ANO10, DNAI3, OR4F4, RP9, PITX2, PPP1R17, DLGAP5, KRT8P12, PRX, PHAX, RAI14, FBXO32, TRHR, DOCK4, VSX2, C1QTNF3, C1QTNF2, ZBTB1, TMEM26, C9orf153, GDAP1L1, CLEC4M, TOX, SKIC3, TLE1,
CPNE8, CLCA2, YIPF1, GMCL1, SNX21, BATF, USP54, POLDIP2, SLC10A4, CABYR, RNASE10, ZNG1C, NRG3, SOS2, PTMA, PODN, FAM135A, IL22RA2, PACRG, OVOL1, SIPA1L3, KBTBD12, H2AJ, ZNF695, SAMD15,
SELENOI, SPRR1B, HMGB4, IDS, CD8A, CREB3, PRH1, FAM9B, ZNF92, OR11H12, TOMM34, BANF2, ACTC1, RGS10, UVRAG, NSUN3, FAM86C1P, GREB1, NMT1, LYST, TIAM1, RWDD4, NPB, CAPSL, EHBP1,
HERPUD1, RAB5B, SALL4, FCN1, DAW1, MRPL15, H2AC1, GCNT4, SSX3, ANP32A, KCNJ6, AGXT, WBP1, ZBTB43, TM7SF3, BTBD7, POP4, SDHA, ZYX, TRIP11, CFAP20, COX6C, CR1, TMEM25, INTS7,
NGF, IWS1, FAM177A1, ANGPTL6, C6, ANP32E, S100P, MED7, MED15, KRTAP12-3, MAP3K11, DQX1, ALPK3, OPRD1, GPX3, CRYGB, OR10T2, H4C13, KCNC2, KCNA3, CFAP52, SPTBN1, CRB1, TMEM252, ZNF71,
SLC13A4, SYNJ1, VTN, TNFSF8, SAP30, CPA2, PPP3CB, PPP2R5A, PTPN18, PDHX, SPINT2, KRTAP19-4, MAP6D1, GPR12, OR1B1, BCAT1, NOAZFP, TNFRSF8, C15orf32, ZNF655, TJP2, LINC02873, PLS1, MRPS11, FMO3,
STK4, OR1D2, EEF2KMT, GPR45, ATP6V0D2, CD68, SLC2A2, TBX22, RETNLB, MINDY1, FRMPD2, TRIM4, DACH1, EDDM3A, ZNF648, RFX6, ORMDL2, UBQLN4, KCNMB2, GFI1B, LGALS3, MANEAL, IFITM1, DEFB121, ZNF587,
LINC00652, MC3R, CD46, DOK2, OR51B4, FLJ46365, WFDC5, DCTN4, MAPK1IP1L, SLC1A3, OR4K17, HTR2A, IRF6, ZNF365, COL4A6, IL36G, PWP1, TMEM108, NOCT, BBS1, ATP6AP1, YIF1B, OR5H15, SPTAN1, SPATA6L,
BPI, C8B, GFOD3P, GON7, KLF5, ADAM23, APLP2, CT45A1, STARD7, OR5M10, BTF3L4, CDH16, OR4A47, OR5M11, SARS2, ELAVL2, SHLD2, TRAFD1, ISX, PXYLP1, APBB3, ZNF142, SEMA4A, CEACAM7, ATP5F1B,
BZW2, FREM2, PEX5, TVP23C, OR5P3, ROMO1, NSG1, FER1L6-AS2, TRIM25, CHMP4C, COX6B1, CNOT6L, PRUNE1, PSME3IP1, SOX9, OTUD7A, CABP5, MTMR1, FAM153A, OR12D3, PCDHGC5, ATF7IP2, ANGPTL7, AKAP14, TNKS2,
PTTG2, HLA-DPA1, F11R, MBIP, LRRC37B, ZNF358, ARSD, PBX3, NR4A3, SEC16B, FLJ45831, OR2AG1, HNF1B, SLC71A3P, COPZ1, PSKH1, PRKAG3, FLAD1, MS4A4A, WDR89, EXO1, DNAJC13, MYL11, FHIT, PRRT3,
LOC400464, IL37, YTHDC2, ZNG1E, FLJ41327, CYP26C1, NOS2, FBXO40, IL1R1, DEFB136, PPIF, RHOJ, HLA-DQB2, FOXA1, DKK4, OR5M8, SPA17, DMD, DOCK1, ALG10, CCZ1, TPO, CTSK, ARSK, PRDM7,
SLC9A6, CCT8L2, P2RY14, OR14I1, PSMD3, TOR3A, GSDMB, LY6K, PTGER2, SLC2A9, ERVK-6, TDRD5, EXOC8, LYLDT1, WDR11, DRC2, MRPS5, SFPQ, CKAP2, TANGO2, RNF20, ZFHX3, C1orf35, PPM1B, PCGF2,
POU1F1, NR2C2, ATP13A4, DOP1B, ZSWIM1, TSPAN10, BATF3, TRIM55, OR2W1, HNRNPA1, MLH1, MIR4453HG, OR51T1, SMC1A, ZC3H10, SLC49A4, SLC18A1, UBE2E3, PRG2, SGO1, PPM1K, TAS2R38, WFDC6, NUDT9, DSTYK,
KLK8, OR4B1, C1orf141, SULT1E1, GPA33, LCE1E, NPR3, KRT4, ZNF567, DACT1, RASSF2, GLRA3, PCDHGC3, CES1, ZNF208, MAGEB10, RANBP10, EVA1C, LGALS9, GPR158, LAMTOR2, TMEM184B, RNF6, UQCC2, AKAP3,
TSACC, LCA10, NAIF1, IL25, MTHFR, FGFR1OP2, SHISA5, SCN7A, H4C3, IRS4, C7orf25, CAMK1G, MS4A7, HSD17B7, TRIM31, SCML4, CLEC4F, SLC5A6, CLUHP3, OR4D10, ELK4, ECHDC1, CHST15, PHEX, WFDC2,
CP, MPZ, GYPE, PMP22, OTULINL, FKBP8, ZNF182, GSPT2, LPAR3, LOC441233, OR1N1, REG4, FOXD4, NEK6, BOLA2B, G2E3, ARFGEF2, NOTCH2NLA, MAB21L1, SCAMP3, GABRG3, POTEB, MAS1, DDI1, GPRC5B,
PPP3R2, ZNF639, MPZL1, ESF1, ATRAID, SNTG2, GNPNAT1, SCAND2P, SH2D4A, PDZD2, KIR2DS4, RBP2, HYCC1, SMYD4, MGP, ACSL5, CEP44, CHST7, GYPC, CA8, LATS1, NRG1, LRRC28, LHB, NCK1,
DEFA3, TMEM64, OR2A12, HOXC8, USP37, SLC39A11, APBA2, VPS36, HNRNPC, ALDH7A1, FABP5, DMC1, ITSN1, DSCAM, ACTRT3, FZD2, EMC7, AKAP8L, CA1, ACSS2, H2AZ2, EIF4EBP3, PPP1R3D, AWAT2, IFTAP,
LHX8, UBIAD1, SLC6A14, TRIP10, TMSB4XP8, KHNYN, FAM110D, PI3, ZIC1, OR10H1, CAPN5, TAAR1, DIABLO, FGF6, CHRNA1, DLG2, GBF1, UGGT1, UBE2J1, PDZD7, ETFDH, RUVBL1, ATP2B4, SKIC2, KIF22,
SOX5, CSGALNACT1, MGC15885, DIO1, PAX2, FAH, COMMD9, YBX1, TPRA1, FBXW7, MRPL9, KRTAP12-4, ZMAT4, NMU, SAGE1, DCHS1, BMP10, RMP64, TDRKH, COL22A1, IKBKE, LTAP1, ZSWIM3, RAB11B, EID2,
LGR4, ATP9A, CRYZL1, POTEA, COLGALT2, B4GALNT1, SH2D3C, PRAP1, ZBTB25, OR8U8, AAK1, ILKAP, RASAL2, ADHFE1, DLGAP2, GPRC5A, ZHX2, OR10A2, KRT23, ZNF564, SLCO2A1, EDA, NUMA1, LHCGR, TCERG1,
SAFB, CST6, NCSTN, PDCD4, MED30, KAT7, MBNL1, RAB6C, MAT2A, TAS2R4, RFPL3, PREPL, POU2AF1, THUMPD1, LOC51145, EPPIN, FZD3, NHLRC2, SPTLC2, CHRNB2, VTI1A, HFM1, CCR5, FOXO3, RAD54L2,
NUMB, PLG, APOM, PGLYRP1, OR52E4, SARNP, FKBP3, SIRPB1, NAPEPLD, KLF9, MAP3K15, ZFAND2B, RFX7, BCL6, NLGN3, GARNL3, LNPK, SIM1, CAPN9, ZNF613, SWAP70, MAP3K12, PACSIN3, STRIP2, CLDN11,
CSF2RB, OPHN1, LRRCC1, CHST2, ACOT8, SLC41A1, FKBP14, ECRG4, PNLIPRP1, SPATA19, CAPN13, KIF4A, KCNA4, OR4F21, KRT38, KIRREL1, NTM-AS1, NOMO1, UPK1B, CEP135, SLC25A25, ZNF597, PPIAL4A, TOP3A, DCAF8,
GALNT16, HADHB, SOWAHC, UCP2, NPR2, OSCP1, SPRED1, IGSF3, LCN15, CDIN1, UBR7, JPH2, PROKR1, CEACAM3, ADAMTS17, OR2T10, TCEAL3, KRTAP4-11, ZNF281, PDIA6, MS4A6E, MMP20, NELL1, TNS3, RGS4,
KLRC3, NPAT, OR5D14, ZBTB8A, TUBB4B, UBE3B, OR10P1, LRRC8D, LAMP5, OR5M3, PITPNM2, SELE, DCLRE1A, MGAT2, PMAIP1, RBM15, SEC22A, DUSP10, HNRNPL, SCAI, DOCK8, RNF175, SERPINA5, ZNF449, MRPS12,
CPA3, CBLL2, NAV1, SNX11, PLD5, PADI2, CASC2, SPRTN, TACR3, GLI2, RSPH3, LRRC15, FABP7, NAGLU, EDF1, OSCAR, TEX56P, TES, KLHDC8A, TCEAL9, PLEKHH1, MOV10, LINC00315, LRRC2, DHCR7,
DTX3L, ASPSCR1, SPRR2D, EDN1, MRPL37, CACNG2, KATNAL2, GJD2, TASL, HSPG2, KRTAP10-5, NDUFB8, OR6C65, LOC643367, TAS2R3, CACNG1, C1QL2, RGS17, LGMN, C1orf146, JTB, KIF25, LMTK2, TAS2R40, RNF5,
OR4C6, OR2A7, NFKBIE, OR10A3, CLSTN2, PTPN20, ZBED10P, A4GNT, DZIP1L, KCNC4, PRPF38B, IL9R, PHOX2A, GRB14, ALDH4A1, TLN1, ECH1, TLE4, MS4A1, COPA, AKIP1, GYPA, OSBP, KIFAP3, ZNF41,
TCF7L2, ERMAP, ZNF8, CDK4, NES, DMAC2L, PAGE3, MPP4, PITX3, TOMM40L, SGK3, ASCL1, EDN3, IGSF22, ZNF117, ZMAT3, RWDD2B, MC5R, PRKAR2A, EPM2AIP1, CCL11, ZNF485, RNASE3, FAHD1, ZNHIT2,
OR52E2, OR4S1, WHRN, TTBK2, ZNF681, ARVCF, SLC43A3, ZNF141, PDE1A, FLJ16423, TCL6, EHD1, GPR19, OR2L3, PLXNA4, OR4F5, RBMX, FCGR2A, CCL28, MYO1B, XPO7, SETD6, COPZ2, HSPBAP1, BCAS3,
TSNAXIP1, CLN3, SERINC3, SUMO1, MARCHF9, FCN2, AMPD3, SEC14L3, NFE2L1, ADAM2, SLX1B, FMO4, EPHA7, HACD2, PGBD4, MTOR, AK2, YIF1A, COXFA4L2, PRPF19, FANCM, SLC66A1, SAG, IKBKE-AS1, LSG1,
PIP5K1A, CNNM4, ZNF439, NTSR2, SERPING1, PDE4DIP, CDH20, ETAA1, LOC399898, FAM120AOS, CLDND1, PARVG, PLA2G12B, MAGEA2, ERICH6, ADRB1, RASSF8, ESRRG, DCAKD, TYMSOS, CD69, BACH2, RBM4, RNASE2, CD48,
CNTNAP2, ANKRD35, SFXN5, CDC37L1, ASCC2, ALG1, KPNA4, ABHD16B, KRABD4, TNNC2, DDX17, PRKACA, HNRNPUL1, MRPL46, GPHB5, SBDS, SPRR3, OTUB2, DCD, AAMP, XRN1, BPIFB2, ZBP1, ITGB3, LMO3,
IFT81, MTFR1, RUNX1T1, LDLRAD4, TEX13A, PXDNL, NTM, CLDN12, PNKD, SLC16A7, ZNF282, PAIP2, FAM217B, SMTN, FAAP24, BTNL9, FBXL22, CCDC68, GPANK1, GTPBP1, LCP1, KHDRBS3, PACSIN2, KRT3, ORMDL3,
ACSM2A, PDHA2, VOPP1, B3GNT8, PLPP3, PAX9, SOX17, MCEMP1, TIMM17A, CCDC27, AKAP13, OR4C12, SFXN3, PLEKHH2, PKP1, FLJ32955, OXER1, RFX1, CYP2C18, RMI1, UBAP2L, NCKIPSD, STX17, RPP25L, PRCC,
OR13C9, KRTAP2-4, B3GALT5, RHOBTB3, DNAJB14, GPR150, RP1, RAB11FIP2, CHRNE, UTP18, CHST8, PIWIL2, PCDHB10, SYTL3, SUN5, ACYP1, OR5B17, ASPH, UNC5D, E2F1, RPL36AL, GSTA1, PLEKHA6, DHX8, MFAP3L,
NEXN-AS1, COL10A1, SAP18, ABCA7, MUS81, OR2T27, LYPLA1, CCL4L2, WNT2, PSMB3, GLUL, TPRG1L, KCNE2, FICD, BTD, SFXN2, AR, DNM2, PAEP, SPN, RIOX1, ASCL4, CCDC28A, ACTR1A, C15orf40,
SPDYC, TBCEL, STRN, EID1, VN1R1, LTO1, RGCC, HBP1, TM4SF1, TAGAP, SLC5A2, PPFIBP1, PDCD2L, MED19, ZNF536, SMA4, SYT16, ANXA4, DNAJC19, INPP5A, KCTD10, TIMM10, ITGA4, IL36B, PCDHGA10,
EGR4, DIRAS3, MAMLD1, OFD1, VPS45, RORA, NUBP2, CATSPER2, DCAF7, LPA, DTNB, ERAP1, EIF2A, KLF8, FLNC, HACL1, MTRF1L, BMS1, WFDC9, ZIC4, SORCS1, TM4SF5, LAX1, HSD3B1, TSPYL5,
MAMDC2, RANBP6, CDKN3, PLA2G1B, LECT2, GJA5, THSD4, PLPP4, GOLPH3L, CXCL3, MRPL14, CLIC2, MEOX1, AKAP4, ZNF680, SEC23IP, SUCO, TXNDC12, MYOCD, ACSM6, GAS7, LIMS3, SSBP3-AS1, PARP8, ZRANB3,
PTGER4, NSRP1, SERHL, LINC02868, OR51M1, GREB1L, ARR3, MAD2L2, JPT1, CBLIF, CNBD1, PLEKHG3, RHOH, OLFM4, RBP3, ZNF513, ZBTB20, ESM1, STIP1, NR0B1, TTPAL, PSMC5, MRPL33, ELMO2, HMGB1P1,
KHSRP, APTX, SYNPR, NRN1L, MBTD1, KRTAP19-5, KCNK5, RABIF, RBM19, RGS3, ABCB9, PFDN1, STPG1, PARD6B, AUP1, MRTFA, FLVCR1, NECAB1, CARS1, CYFIP1, PAK5, FLJ40288, HLA-DRB5, EIF4A1, TTC1,
AKR1B10, PAX6, PTPRO, SEMA3A, TNFAIP1, MUTYH, RAP2B, TMEM63B, THBS4, NOMO2, ENSA, OR5AK2, TBC1D10B, SH3BP4, IL20, PDILT, RPA4, APIP, SINHCAF, FUT9, P2RY6, HTR4, ZNF679, OR4F3, DEFB109A,
OR6S1, ADGRV1, TARBP2, PHF14, TSHZ1, GJD4, HAGH, LINC02880, ABCC13, SETMAR, ARL16, G6PC1, HADH, ARSJ, RBFA, OR4M1, FHL3, RFX4, TUB, CACNA1B, ARPC2, RSPH4A, HLA-A, CCDC14, TMEM100,
ZNF398, TMX2, MX1, PARP6, IVNS1ABP, CACNB4, GARIN3, FCER1A, H4C14, OR10V1, OPN5, SULT1A3, PLAT, GFER, MUC13, B3GNT6, INTS13, OR13G1, MAGI3, JPH1, SLC49A3, PNPLA8, RNASE4, PMCHL2, MSI2,
CAND1, OR13J1, AP3M2, CATSPERG, PRICKLE2, DDR2, SIGLEC9, MYO1A, ANAPC15, SDHC, S100A11, MYH3, MECP2, HLTF, KRT82, ALKBH5, MTHFS, IGSF1, CLIC1, GGA3, TLN2, TRIM51, HSPA5, WDR5B, MBD3L2,
INCA1, TIPE3, ZNF384, RIBC1, ZBTB14, MYT1L, FAM181A, TTC23, MYOG, MS4A6A, KLHL5, SYT12, PLA2G5, NEUROD2, OR7A5, TAF1C, ADTRP, WIPI2, PCLAF, CENPA, RHOU, MAP1LC3C, LYSMD2, PGAM4, POLR2M,
BDNF, BMP1, OMA1, ARL3, CELA3B, ADORA3, DGKI, MAS1L, TERT, OR4C46, RAB7A, NPLOC4, MRFAP1L1, HAL, OR2F2, TSPAN3, CREG1, MYNN, ITFG2, ZNF678, LINC01560, U2AF1L4, HYDIN, LAMB3, ZBTB10,
GPATCH2, BROX, SP6, MS4A2, DAPK2, SEC14L1, SARS1, CLN8, SPAG7, FRMD5, HINT1, SPTBN2, FOXR2, ALDH2, GALNT17, CHIA, TWF1, CFAP141, DNAJB5, OR4C16, ZNF431, OR4L1, ZNRF2, ZNG1B, REXO1,
CNTF, ADORA1, USP5, CCNB2, CSH1, TBX3, ARHGAP6, UGP2, IP6K1, AGL, FOXE1, FLJ30064, KRT34, MRFAP1, SULT1C2, ZNF335, PCDHGC4, LY6G5B, FAM53B, DNAH5, ABL1, PIP4P1, ARHGAP24, SRPX, ALG8,
ASPM, AKAP6, OIT3, JOSD1, CYB561D1, TSC22D3, FYN, OR13C5, RBBP6, ZNF277, LY86, HOXB9, MOB4, DUSP29, RPRM, FCRL3, LRTOMT, RPL41, ZNF229, COMTD1, TEP1, MROH8, KIAA1549L, HNRNPK, PSMA3,
TNRC6B, DMBT1, ZNF395, PDYN, DNAL4, SLC26A7, PPFIA4, GNG2, OTUD5, VPREB3, SEPTIN9, TEAD4, IL38, FRRS1L, GABRB3, CMSS1, MORC2, GPX2, TEK, PRKACG, DUSP12, TFF3, DOCK8-AS1, CDKN1A, OTX2,
L1CAM, EFNA1, TFAP2B, CAD, APOA2, QNG1, ZNF582, HRH2, SIPA1L2, ANKZF1, SLC22A14, RBP1, MRPS23, UFSP2, LTN1, PXDC1, GKAP1, CERK, NLRP12, LENG9, DXO, EHF, CCL3, ITIH5, LTB4R,
KLK1, OR5B21, KLF17, LHPP, BMP3, NKX3-2, RPS6KA5, EXOC6, DES, DEFA1, PLEKHA8, NSMCE1, NR1H4, DYNLT1, IFT20, GABBR2, ZNF252P-AS1, OXR1, AIFM1, MANBAL, IL1RAPL2, CCDC73, GJA8, DCLK2, CBX5,
HORMAD1, LIX1L, SCARA5, KRT1, KCNK6, NAP1L2, SPSB3, NAIP, NELFE, S100A10, TMEM14C, ZNF165, MGAM, CIAO1, ARG1, SRM, EIF2AK3, THAP3, CSAG2, CYP3A43, MTCH1, OR5AN1, IGFLR1, CAPRIN1, NMNAT2,
RPS9, FAM47B, SIX6, HMGN1, MED21, CCL16, APPL1, SYTL5, HAO1, SARM1, CBFB, CCN5, HPS4, CCT3, OR1F1, PCDHA13, RFT1, LGI1, RYK, HMGCS2, EMID1, PNMA1, LAIR2, GCLC, SLC35A4,
ARAP1, RGS12, TTLL2, HDGFL1, TEX12, PCNX1, PHACTR1, SLC25A12, PHOSPHO2, SIRT5, SLC35D4, SNX2, TCN2, RNF14, OR8B4, GPR37, TREX1, CD38, CSH2, CEACAM6, R3HDM1, MOG, TF, TMEM268, LILRB1,
ICOS, AGXT2, UBA2, TMED8, CLCN6, PLGLB2, ZDHHC21, GPM6A, STARD13, TMED7, KPNA1, FMNL3, TYRO3, SLC6A1, DENND2B, TOPBP1, CNTN1, SUFU, SLC18A2, FLJ27255, AFG2B, FLJ43763, CTF1, TXNIP, PSMC4,
SRGAP2, CDCA3, RAD51C, TLCD5, ANKRD45, ELOA3P, RAB33A, TRAIP, GDA, LRPAP1, AMD1, FER1L6-AS1, PCNX3, KIAA0930, NOXO1, SUMF2, ETV1, HTRA2, CHI3L1, RABGGTA, FBLN5, PGK2, CD300E, SLC29A2, CFL1,
ADSS2, SSX7, CCR9, HGD, IFT80, SPRY1, C9, ZDHHC12, NXPH2, NLK, SPOCK2, ZNF709, MAX, GABRA1, KMT5C, ABCG1, CIDEB, ST8SIA1, DLK1, ERGIC3, ANG, ARHGDIA, SLC9A7, CAPZB, TM4SF18,
C12orf60, BMP4, KLK14, FCGR1A, LGI3, CMTM5, P2RY10, WWOX, ABCA1, NADSYN1, GPT2, FAM111B, TLNRD1, MTTP, DUSP21, ART3, CCER1, TPRG1, BOLA2, RXRG, GPR87, CT55
